Gaeumannomyces graminis: curated Gene Ontology annotations
Source: UniProt-GOA
Evidence codes: EXP inferred from experiment

9,12-octadecadienoate 8-hydroperoxide 8S-isomerase activity (molecular function, GO:0052879)
- Q9UUS2 (Linoleate diol synthase): enables, EXP PMID:8662736

linoleate 8R-lipoxygenase activity (molecular function, GO:0052878)
- Q9UUS2: enables, EXP PMID:8662736
